GO term: intracellular water homeostasis
Species: Danio rerio
Database: Gene Ontology annotations
Description: A homeostatic process involved in the maintenance of a steady state level of water within a cell.
Identifier: GO:0009992
Synonyms: cellular water homeostasis
Parent terms: is a cell volume homeostasis; is a intracellular chemical homeostasis
Aspect: biological process
Evidence codes: IBA biological aspect of ancestor; IEA electronic annotation

Genes annotated directly (2):
- aqp11 (aquaporin 11): involved in, IBA
- aqp4 (aquaporin 4): involved in, IEA
